Organism: Caenorhabditis elegans
Source: WormBase anatomy annotations

Genes expressed here (7):
- egl-18 (Putative transcription factor egl-18): WBPaper00004833
- elt-6 (Transcription factor elt-6): WBPaper00004833
- F21D5.9 (C2H2-type domain-containing protein): WBPaper00040986
- hcp-3 (Histone H3-like centromeric protein hcp-3): uncertain, WBPaper00005281
- nhr-2 (Nuclear hormone receptor family member nhr-2): uncertain, WBPaper00002779
- R144.3 (C2H2-type domain-containing protein): WBPaper00040986
- saeg-2 (Suppressor of activated egl-4 protein 2): WBPaper00040986

Structure: ABalppapap
embryonic cell
Identifier: WBbt:0006188
Parent terms: is a embryonic cell
